microRNA set: negative regulation of macrophage proliferation (GO:0120042)
Species: Homo sapiens
Database: miEAA, GO Annotations indirect mature

microRNAs (1):
- hsa-miR-335-5p
